# autosomal recessive limb-girdle muscular dystrophy type 2H

Organism: Homo sapiens
Source: Rat Genome Database disease ontology annotations
Evidence codes: EXP inferred from experiment; IAGP association of genotype and phenotype; ISS sequence or structural similarity

An autosomal recessive limb-girdle muscular dystrophy that has material basis in mutation in the gene encoding tripartite motif-containing protein-32 (TRIM32) on chromosome 9q.

Genes annotated directly (3):
- ASTN2 (astrotactin 2): IAGP from ClinVar; IAGP from ClinVar PMID:25741868
- SLC35D1 (solute carrier family 35 member D1): IAGP from ClinVar PMID:25741868
- TRIM32 (tripartite motif containing 32): EXP from CTD; IAGP from OMIM; ISS from MouseDO

Identifier: DOID:0110282
Synonyms: LGMD2H; LGMDR8; limb-girdle muscular dystrophy due to TRIM32 deficiency; limb-girdle muscular dystrophy type 2H; muscular dystrophy Hutterite type; sarcotubular myopathy
Parent terms: is a autosomal recessive limb-girdle muscular dystrophy
